Organism: Homo sapiens
Source: miEAA, miRWalk GO mature

microRNAs (128):
hsa-miR-150-5p, hsa-miR-1296-5p, hsa-miR-7-5p, hsa-miR-17-5p, hsa-miR-19b-3p, hsa-miR-378a-3p, hsa-miR-145-5p, hsa-miR-1236-3p, hsa-miR-140-5p, hsa-miR-1225-3p, hsa-miR-222-3p, hsa-miR-375-3p, hsa-miR-30a-5p, hsa-miR-9-5p, hsa-miR-877-3p, hsa-miR-124-3p, hsa-let-7b-5p, hsa-miR-18a-5p, hsa-miR-138-5p, hsa-miR-769-3p, hsa-miR-18a-3p, hsa-miR-148b-3p, hsa-miR-106a-5p, hsa-let-7c, hsa-miR-98-5p,
hsa-miR-940, hsa-miR-33a-5p, hsa-miR-133b, hsa-miR-143-3p, hsa-miR-100-5p, hsa-miR-132-3p, hsa-miR-129-2-3p, hsa-miR-769-5p, hsa-miR-92b-3p, hsa-miR-151a-3p, hsa-miR-217-5p, hsa-miR-424-5p, hsa-miR-99a-5p, hsa-miR-615-5p, hsa-miR-130a-3p, hsa-miR-302d-3p, hsa-miR-455-3p, hsa-miR-378a-5p, hsa-miR-296-3p, hsa-miR-320a-3p, hsa-miR-210-3p, hsa-miR-215-5p, hsa-miR-338-3p, hsa-miR-191-5p, hsa-miR-29a-3p,
hsa-miR-877-5p, hsa-miR-760, hsa-miR-423-3p, hsa-let-7a-5p, hsa-let-7c-5p, hsa-miR-320b, hsa-miR-204-5p, hsa-miR-146a-5p, hsa-miR-199a-3p, hsa-miR-34a-5p, hsa-miR-20a-5p, hsa-miR-1260b, hsa-miR-21-5p, hsa-miR-22-3p, hsa-miR-1226-3p, hsa-miR-30b-5p, hsa-miR-197-3p, hsa-miR-133a-3p, hsa-miR-155-5p, hsa-miR-99b-5p, hsa-miR-324-5p, hsa-miR-93-3p, hsa-miR-30c-5p, hsa-miR-103a-3p, hsa-miR-335-5p,
hsa-miR-24-3p, hsa-miR-484, hsa-miR-1-3p, hsa-miR-203a-3p, hsa-miR-29b-3p, hsa-miR-423-5p, hsa-miR-29c-3p, hsa-miR-342-3p, hsa-let-7e-5p, hsa-miR-93-5p, hsa-miR-27a-3p, hsa-miR-603, hsa-miR-192-5p, hsa-miR-744-5p, hsa-miR-193b-3p, hsa-miR-129-5p, hsa-let-7g-5p, hsa-miR-324-3p, hsa-miR-10a-5p, hsa-miR-451a, hsa-miR-25-3p, hsa-miR-532-5p, hsa-miR-141-3p, hsa-miR-615-3p, hsa-miR-92a-3p,
hsa-miR-101-3p, hsa-miR-31-5p, hsa-miR-16-5p, hsa-miR-218-5p, hsa-miR-199a-5p, hsa-miR-340-5p, hsa-miR-26b-5p, hsa-miR-128-3p, hsa-miR-181b-5p, hsa-miR-424-3p, hsa-miR-135b-5p, hsa-miR-125b-5p, hsa-miR-23b-3p, hsa-miR-27b-3p, hsa-miR-151a-5p, hsa-miR-181a-5p, hsa-miR-302b-3p, hsa-miR-221-3p, hsa-let-7d-5p, hsa-miR-372-3p, hsa-miR-339-5p, hsa-miR-200a-3p, hsa-miR-331-3p, hsa-miR-503-5p, hsa-miR-30d-5p,
hsa-miR-454-3p, hsa-miR-149-5p, hsa-miR-142-3p

microRNA set: GO0001501 skeletal system development
